Factor: ZMYM3 (zinc finger MYM-type containing 3)
Species: Homo sapiens
Database: ChIP-Atlas target genes
Method: ChIP-seq peaks within 1 kb of the transcription start site, averaged over public experiments; at most 1,000 genes are listed

Genes ranked by mean peak score (1000):
KXD1, OSCAR, NDUFA3, ZNF335, SLC29A3, FXN, SPHK2, RPL18, RFX1, UBFD1, EARS2, ZDHHC12, AHCY, NLRX1, METTL14, CHST12, USP35, KCTD21, PDLIM7, CYRIB, COASY, PRMT1, MKNK2, CPPED1, GTF2H4,
VPS37C, TJP3, SYNJ2, SPATA2, ATG16L1, CACTIN, TKT, PDE4A, KPNB1, NUCKS1, TRMT1, SLC25A20, MEGF9, SMN2, SMN1, SPOCD1, SEMA4B, SGSM1, MTRNR2L2, ADAMTSL5, NR6A1, SMCO4, DRG2, VPS37D, PSMD9,
HPD, TIMM9, KIAA0586, TFB1M, ANKRD13C, MTHFSD, SLC12A4, PAK4, TSC1, GFI1B, GRK6, SORBS1, GAMT, ISOC2, SLC38A10, PIGBOS1, PIGB, TP53RK, ARHGEF1, SRPK1, KIF16B, SETD1A, NAE1, SHFL, SRXN1,
GCKR, FNDC4, SNUPN, SNRNP25, POLR3K, RABGGTA, TIGD1, EIF4E2, DEPDC5, SWSAP1, NTAN1, MTCL2, PDLIM1, NEDD1, UQCR11, PDRG1, BRAP, ACAD10, CDC42BPG, ZDHHC24, ACTN3, ZCCHC14, POFUT1, PLAGL2, TTC38,
PNPLA6, MTRNR2L8, CLK3, TCF3, ZNF668, TCIRG1, ZSWIM4, CDC25B, CSRNP1, TUFM, SH2B1, PHETA1, AKT2, KATNIP, GTF3C1, ZNF234, ZNF646, ATP6V0E2, EPS15, TIMM10, FBXL19, MAST3, ARAF, SLC35B1, EFR3A,
PPIA, KIFC3, GRPEL2, MARF1, GREB1, KANSL3, BCL9L, FCHO1, VPS52, RPS18, RHBDF1, MRPS5, SRRD, HPS4, TMEM9, NCOA6, MYO18A, RGS19, OPRL1, ASGR1, KANK2, SCFD1, PI4K2A, SMYD3, EML2,
GADD45B, EHBP1L1, TCTN3, INPP5B, PGPEP1, PNPLA4, TXN, THUMPD2, SLC2A1, H6PD, ST6GALNAC6, SLC60A2, DYRK1A, CCDC22, SREBF2, TCEA2, ATP8B3, POMGNT1, TMC7, NICOL1, RAD21L1, PRELID2, CABLES2, TPM4, GGT1,
GDPD3, ANAPC15, CYLD, RAB4B, SH2D5, RAB1A, PRKD2, LRRC27, LDLRAP1, PPP1R7, PASK, BCAS1, DRAP1, C11orf68, CDAN1, EFNA4, TTYH3, TADA1, SLC7A2, ZNF606, SCRN1, SRPK2, SNPH, ADAMTS14, CLTB,
RAB8A, DPP3, VCL, CTDSP1, SYMPK, FOXA3, HEATR5A, UTP11, UBOX5, FASTKD5, BHMT2, FAM193B, NDUFB4, SACK1D, POLR2D, PRR5, FAM167B, DGAT2, RASA4B, DNAAF3, SOAT1, CCDC71, SSC4D, IL40, CLN6,
TMC6, PLIN3, TBX6, RASA4, ARHGEF3, KHDRBS3, DOK4, SUOX, PPP1R13L, CMIP, MIA2, PTPRA, ACTA2, GALNT10, RIN3, SNX29, CRK, CCDC69, ALG8, ZSCAN25, SH3GLB2, MEGF8, LOXL4, SLC12A5, ZNF2,
POLM, CBFA2T2, PIM3, GTPBP3, ADA, TMEM120A, PIGW, MYO19, RILPL1, OSGIN1, SCML1, FUCA2, CLRN2, RBM5, CNTRL, C5, ICAM1, KCNK15, PERP, DOCK7, ANO8, DNAJC14, NRROS, RELB, ASAP3,
WASF2, NPAS4, SYTL3, ALKBH2, LRP10, DYM, PRRT3, CD2BP2, ARF1, PTPN1, ZNF443, LUC7L2, FMC1-LUC7L2, DENND3, SMYD4, RPA1, GON4L, DHX16, RITA1, DDX54, NMRK1, SLC13A3, KLHL17, CRB2, NRL,
DCAF11, TMEM37, PKD2L2, CSF1, SLF2, ATXN7L2, PHLDA2, PFDN4, UBE2L3, CXorf58, STX16, C1QTNF6, AARS2, SOCS7, MRPL39, IQCE, OPA3, ACBD6, DHRS13, HGFAC, RAB7A, UBE2Q1, ZFYVE19, DNAJC17, SCN8A,
RHBDL1, TMEM80, DEAF1, UEVLD, ZNF24, PPP5D1P, PDCL, KIF13A, CALM3, MARS1, F2, ARHGAP9, NKD1, CYB5R3, DOLPP1, DNMT1, RBM47, LMTK3, OGFOD1, YJU2B, IFIT3, ZNF799, ZNF609, B3GNT3, CCDC116,
PRPSAP1, CNTNAP1, CCR10, GPAM, ADAM10, SEPTIN9, CAMK1, HPS1, ADRM1, LPIN3, ZNF638, ZSWIM3, ACOT8, ATE1, SPAG4, SIAH2, KRTAP10-4, AGMAT, AMBP, F5, PRCP, DDIAS, PSMG2, CEP76, TLE5,
MELTF, TSACC, CCT3, KISS1R, LITAF, PC, IRF2BP1, F11R, GORASP2, HAUS7, PEX5, PDK1, NEMF, RABL3, GTF2E1, HOOK1, SIRT1, EPO, TKFC, DDB1, PXMP4, PITPNA, ELL, ATG4D, SLC25A39,
TRIM26, TMPRSS9, AIFM3, UBQLN4, CILK1, RIPOR1, PYROXD2, LOC388282, RNF24, CLYBL, INF2, APBA3, ZSWIM1, RAB3IL1, NEK6, GHDC, NFILZ, CAP1, HAGH, TRIM32, ASTN2, MRPL45, METTL3, ASXL1, TAF6L,
HERC2, ADPRHL1, SLC44A1, MAGI3, SUCLA2, EXD1, CHP1, COMT, LZTS3, ZNF548, LARP1, DFFA, NATD1, ZFP36L1, FAM220A, XKR7, CRTC1, SOD1, DNMT3B, PPP2R5D, C19orf25, USP31, ABCC6, COPS7B, SRC,
TMBIM1, IL33R, CX3CL1, TNRC6B, WDR38, C16orf95, ALDH1B1, DDIT4, USHBP1, MIDN, CEBPG, GPR17, STK40, PDE8A, ANLN, NAT8, E2F6, MTFP1, CRLF3, OAS3, MFSD1, BTG2, CLASRP, HRCT1, AMN,
CYB5B, CROCC, ZFAND4, NCLN, KRTAP10-12, CTF1, VAT1, FUT5, MECR, RPL6, TRIB3, TMEM161A, ZBTB38, RNF183, MED23, SPRED2, MATCAP2, FBN3, ZNF142, BCS1L, TMEM132A, VWA8, AP2A1, ERMAP, ZNF391,
TMEM14B, TRIM59, PROCA1, KPTN, TERF2, MOB1A, PLAUR, MRPL19, ZDHHC3, EXOSC7, PYGM, ANKRD54, STARD3NL, CEMIP, ARL5A, PLEKHM3, PCGF6, MINK1, RANBP3, MIIP, EXTL1, HDAC1, AXL, SLC9A8, EEF2K,
TPCN1, DRC10, MRPS10, BLVRB, OSBPL3, PKIG, AKNA, PLCD1, SLC22A7, GALNT11, RAB35, THUMPD1, ZNF579, TMEM38B, RPN2, PLOD1, DMPK, CASC3, HAGHL, CCDC78, NYAP1, ATP5F1D, UIMC1, UBXN4, SQSTM1,
MGAT4B, CDK5RAP1, ABCA7, CYP2W1, HPS6, RIF1, PIDD1, LTO1, DPM2, RAP1GAP, GIGYF1, MIER1, DNAI4, TRPM6, TMEM181, PSMF1, CDC34, RASGRP2, CYP20A1, PXK, CCDC102A, PPP1R9B, MEN1, TIGD6, HMGXB3,
VSTM4, PIN4, TIPE1, TRIM74, GPN2, FHIP2B, THADA, IPO9, ARID3A, SNIP1, CRYBB1, FBXW8, DPY19L3, CD83, VSTM2L, STK4, ANPEP, KIF3B, KAT6A, RARS1, IFFO2, VEGFB, TMEM35B, ZFP69, AUNIP,
SLC66A3, COMMD1, CDK9, DPP4, RPS6, JAML, PTPN11, VIPR1, MRPL21, IGHMBP2, ZNHIT1, PLOD3, ARAP1, CFAP36, ZFAND2A, EVA1B, SLC43A1, IL12RB1, RPS14, CAPN2, EXOC2, UMPS, LHPP, RPS6KL1, KDM4A,
PET117, KAT14, FBXO31, IQSEC3, C20orf96, TAF1B, PKP3, DCAF10, TANGO2, DENND4A, PELATON, GPCPD1, DMAC2, CEP68, HECTD4, HDAC11, CNOT8, IFT38, ZNF184, TRABD, PHKG2, NDUFS7, CARHSP1, ZP3, ARHGEF16,
AVPI1, BRD4, ENOSF1, BAZ2A, NOD2, GMFG, PHYH, SCRN2, AFG3L2, SLC27A4, WSCD2, PKP4, SAFB2, SAFB, SMG8, TMC8, ZFYVE16, TMEM186, PMM2, HJV, MRTO4, EMC1, SLC25A42, SEC14L4, ORC5,
SLX9, BCL7B, REEP6, PCSK4, C17orf75, SECISBP2L, PPP6R1, TCF12, FAN1, CCDC88C, TOGARAM2, VIRMA, POLR3E, PPEF1, MXI1, MED7, FMC1, POLD4, UBE2J1, TADA3, SLC39A3, ARPC4-TTLL3, ARPC4, LDHD, MFNG,
MEMO1, SNRPD2, LGALS1, CFAP107, CCNY, PEX3, ADAT2, NOB1, HDAC5, SNX8, CLPB, MRPS17, RIN2, INTS12, GSTCD, CASP10, ELK4, NUP210L, ID1, COL16A1, CDA, TMEM248, TMEM229B, RESF1, CNP,
PPP2R2A, PPP6C, MELK, MASP2, RPL32, ERCC1, CLDN14, SARS2, MRPS12, TMEM242, VPS37B, HLCS, SLC25A16, HLA-E, THEMIS2, EMILIN1, SIRPA, PEAK3, TRIP4, CAPNS1, ADAM19, ZC3H14, IL1RAP, LPIN2, GTF2H5,
GOSR2, SYT3, GTF2H2C, PGLYRP2, CLCC1, HEATR1, ZNF764, DLC1, POFUT3, RHEX, PLEKHO2, COA3, CNTD1, FRA10AC1, STRADA, RAD54L2, UBA1, PACSIN3, DYNC2I1, SPRYD7, INAVA, GATA1, PROSER2, MAPRE1, NDUFA12,
TESC, SGTA, CAPG, PRRG2, NOSIP, CKLF-CMTM1, CKLF, UBE4A, DNAJC27, CCP110, GTF2H2C_2, SIPA1L3, SH3BP1, GRAMD1A, TYROBP, RCC1L, PKMYT1, CNN1, FRG1, TINAGL1, DUSP7, RAC1, AOPEP, COLGALT1, ACTR3C,
ARPC1B, EMID1, CFAP69, RPL13A, STX18, ECH1, ZNF524, GRSF1, TMEM62, ZBTB40, SAR1B, WDFY1, NACC1, AP3B1, KIAA1671, TENT4B, TFF3, ARID1A, MTUS1, ZBTB47, NDUFAF1, TPRA1, RTKN, MCM2, RNF149,
PFKFB4, KEAP1, GTF2H2, TEFM, EIF3CL, EIF3C, GSN, LAMTOR1, DUSP10, RAB5IF, RRM2, SELPLG, RASGEF1C, DHX33, SAMD8, PIP5KL1, INO80C, ICMT, DCP1A, ANGPTL6, TSPO, OGDHL, CSE1L, GP9, LPP,
SERPINF1, PKN3, PIGH, METTL9, CARD19, OR2AT4, TOR1A, SMIM11B, SMIM11, EFEMP2, GGA2, PRKACA, POLG, RPS29, CIAO2B, CES2, GAS2L1, NELFB, SLC24A1, HMGN1, TUBD1, RPS6KB1, UBE2V2, HECTD1, FLCN,
PARP14, KTN1, EIF3F, AGRN, MTF2, EPHX1, GOLGA3, WDR74, GET3, RPS12, FUT6, CSNK2A2, TLE2, EIF2B3, SMARCD2, CPE, VPS35L, COQ7, NUDT14, AGT, KMT2C, TPT1, SNX21, NDUFA6, PGAP2,
EPS8L1, SIRT5, LRRC59, SLC41A3, TOR1AIP2, ADD1, TBL1X, NUP153, ARL2, TPD52L2, ERBB3, EPOP, COX16, FSIP1, ZFAND6, UNC119, SIRT6, ANKRD24, TTC21B, FNDC3B, RAB14, NDST2, DAGLB, COL18A1, UQCRC1,
SERPINH1, MAP4K2, TET1, LST1, BBS5, RARA, SEMA6A, HSPBP1, CBX1, GADD45GIP1, HNRNPF, GTF3C3, NFE2L2, MAPK6, SNRPE, SDC4, HEXIM1, C3orf18, MOB4, WIPF2, RIOX1, DOHH, SLC25A15, LCN8, HTR6,
THG1L, IFI30, ZCCHC3, SULT4A1, OAS2, PIKFYVE, MCOLN1, BHLHA15, MRPS15, TRIM33, SMIM29, PSMD4, UBE3B, NIPSNAP1, CD276, LIMK2, DLGAP4, RNF114, LAMTOR5, WARS2, PSMB7, TRIM50, NEURL2, CTSA, DDX1,
RAB11FIP1, UPF1, FAM227B, DTWD1, TSKU, KDM8, AP3S2, CDK5RAP3, MUL1, FOXK2, ARNT, PALM, NCKAP1L, RSPH14, ZDHHC16, EXOSC1, NUF2, APOBEC3B, FAM120B, RABGEF1, MNAT1, TRIB1, GAREM2, ARID2, SH3PXD2B
